Organism: Homo sapiens
Source: miEAA, NPInter mature

microRNAs (14):
hsa-miR-181a-3p, hsa-miR-323b-3p, hsa-miR-297, hsa-miR-3171, hsa-miR-223-3p, hsa-miR-181b-5p, hsa-miR-498-5p, hsa-miR-891b, hsa-miR-323a-3p, hsa-miR-302b-3p, hsa-miR-335-3p, hsa-miR-181d-5p, hsa-miR-543, hsa-miR-586

microRNA set: HAUS6
